Thunnus orientalis: curated Gene Ontology annotations
Source: UniProt-GOA
Evidence codes: ISS sequence or structural similarity

nitrite reductase activity (molecular function, GO:0098809)
- mb (Myoglobin): enables, ISS

oxygen carrier activity (molecular function, GO:0005344)
- mb: enables, ISS

peroxidase activity (molecular function, GO:0004601)
- mb: enables, ISS

sarcoplasm (cellular component, GO:0016528)
- mb: located in, ISS

removal of superoxide radicals (biological process, GO:0019430)
- mb: involved in, ISS
